microRNA set: Pdp2
Species: Mus musculus
Database: miEAA, miRTarBase mature

microRNAs (9):
- mmu-miR-106b-5p
- mmu-miR-290a-3p
- mmu-miR-106a-5p
- mmu-miR-93-5p
- mmu-miR-17-5p
- mmu-miR-20a-5p
- mmu-miR-467a-5p
- mmu-miR-292a-3p
- mmu-miR-20b-5p
